Organism: Arabidopsis thaliana
Source: Gene Ontology annotations
Aspect: biological process
Evidence codes: IMP mutant phenotype

Genes annotated directly (1):
- AT4G13266 (ankyrin repeat protein): acts upstream of or within, IMP PMID:31263241

GO term: rejection of pollen from other species
The recognition and rejection of pollen of one species by cells in the stigma of another species.
Identifier: GO:1990109
Synonyms: unilateral interspecific incompatibility
Parent terms: is a recognition of pollen; part of pollen-pistil interaction
